Organism: Homo sapiens
Source: Alliance of Genome Resources disease annotations
Evidence codes: IAGP association of genotype and phenotype; IEA electronic annotation

Associated genes (2):
- SLC34A1 (solute carrier family 34 member 1): implicated, IAGP PMID:16358215 | implicated via orthology, IEA based on Slc34a1 (Mmu)
- SLC34A3 (solute carrier family 34 member 3): implicated, IAGP

Disease: hereditary hypophosphatemic rickets with hypercalciuria
A rickets that has material basis in increased serum 1,25-dihydroxyvitamin D levels and increased intestinal calcium absorption and is characterized by the presence of hypophosphatemia secondary to renal phosphate wasting, radiographic and/or histologic evidence of rickets, limb deformities, muscle weakness, and bone pain.
Identifier: DOID:0050947
Synonyms: AUTOSOMAL RECESSIVE HYPOPHOSPHATEMIC BONE DISEASE; HHRH; hypercalciuric rickets; hypophosphatemic rickets with hypercalciuria; SLC34A3-RELATED CONDITION; SLC34A3-RELATED DISORDERS
Parent terms: is a digenic disease; is a Hypercalciuria; is a Familial Hypophosphatemic Rickets
